CDYL
Homo sapiens, Harmonizome dataset NURSA Protein-Protein Interactions

chromodomain protein, Y-like. Chromodomain Y is a primate-specific Y-chromosomal gene family expressed exclusively in the testis and implicated in infertility. Although the Y-linked genes are testis-specific, this autosomal gene is ubiquitously expressed. The Y-linked genes arose by retrotransposition of an mRNA from this gene, followed by amplification of the retroposed gene. Proteins encoded by this gene superfamily possess a chromodomain, a motif implicated in chromatin binding and gene suppression, and a catalytic domain believed to be involved in histone acetylation. Multiple proteins are encoded by transcript variants of this gene. [provided by RefSeq, Jul 2008] (NCBI Entrez Gene Database, 9425)

Link: http://www.ncbi.nlm.nih.gov/gene/9425
Set type: interacting protein
Association: protein-protein associations by co-occurrence of proteins in complexes recovered using IP-MS
Measurement: protein complex by immuno-precipitation followed by mass spectrometry

Genes (1):
- EHMT2 (euchromatic histone lysine methyltransferase 2)
